Peptidase M12A
Caenorhabditis elegans, WormEnrichr library InterPro Domains 2019

Set type: genes whose proteins contain a domain or belong to a family

Genes (39):
- hch-1 (Zinc metalloproteinase nas-34)
- nas-7 (Zinc metalloproteinase nas-7)
- nas-5 (Zinc metalloproteinase nas-5)
- nas-9 (Zinc metalloproteinase nas-9)
- dpy-31 (Zinc metalloproteinase dpy-31)
- nas-18 (Zinc metalloproteinase nas-18)
- nas-32 (Zinc metalloproteinase nas-32)
- nas-3 (Zinc metalloproteinase nas-3)
- nas-29 (Zinc metalloproteinase nas-29)
- nas-23 (Zinc metalloproteinase nas-23)
- toh-1 (Zinc metalloproteinase nas-26)
- nas-24 (Zinc metalloproteinase nas-24)
- nas-28 (Zinc metalloproteinase nas-28)
- nas-38 (Zinc metalloproteinase nas-38)
- nas-27 (Zinc metalloproteinase nas-27)
- nas-20 (Zinc metalloproteinase nas-20)
- nas-15 (Zinc metalloproteinase nas-15)
- nas-1 (Zinc metalloproteinase nas-1)
- nas-33 (Zinc metalloproteinase nas-33)
- nas-10 (Zinc metalloproteinase nas-10)
- nas-25 (Zinc metalloproteinase nas-25)
- nas-4 (Metalloendopeptidase;Zinc metalloproteinase nas-4)
- nas-8 (Zinc metalloproteinase nas-8)
- nas-36 (Zinc metalloproteinase nas-36)
- nas-17 (Zinc metalloproteinase nas-17)
- nas-13 (Zinc metalloproteinase nas-13)
- nas-2 (Zinc metalloproteinase nas-2)
- nas-6 (Metalloendopeptidase;Zinc metalloproteinase nas-6)
- nas-12 (Zinc metalloproteinase nas-12)
- nas-21 (Zinc metalloproteinase-like protein nas-21)
- nas-19 (Zinc metalloproteinase nas-19)
- nas-30 (Zinc metalloproteinase nas-30)
- nas-22 (Zinc metalloproteinase nas-22)
- nas-14 (Zinc metalloproteinase nas-14)
- nas-39 (Zinc metalloproteinase nas-39)
- nas-11 (Zinc metalloproteinase nas-11)
- nas-31 (Zinc metalloproteinase nas-31)
- nas-37 (Zinc metalloproteinase nas-37)
- nas-16 (Zinc metalloproteinase nas-16)
